# PMC7718249-41598 2020 78339 MOESM5 ESM.xlsx-data Pap Normal down-Symbol

Organism: Homo sapiens
Source: Enrichr library Rummagene signatures
Set type: gene sets mined from supplementary tables of open-access papers
Resource: https://rummagene.com/

Labelled down (273):
ABCD1, ABHD11, ABO, ACHE, ADGRG3, ADH1A, ADH1B, ADH1C, AMH, ANGPTL7, APOD, AREG, ARL4D, ARL8A, ARMCX5-GPRASP2, ATF3, ATG4D, ATP6V1C2, ATXN7L3, BAG6, BCAP31, BCL9L, C2CD4B, C7, CACNA2D2,
CADM3, CALML3, CAMTA2, CCDC22, CCL21, CCN1, CDKN1A, CEBPD, CFD, CGB1, CGB2, CGB3, CGB5, CGB7, CGB8, CHCHD10, CLDN3, CLDN4, CLSTN1, CLU, COPE, COX7A1, COXFA4L2, CPSF1, CRTAC1,
CSRNP1, CSRP2, CUTA, CXCL1, CXCL2, CXCL3, CXCR1, DACT2, DENND2A, DGCR6, DGCR6L, DMPK, DNAJC4, DOK7, DUSP1, DUSP5, EGR1, EGR2, EIF3G, EMILIN2, EMP3, EMX2, EPHA2, EPHX1, ERICH5,
ESPN, ETFB, ETNK2, FAIM2, FAM107A, FGFR4, FKBP8, FLT4, FOS, FOSB, FOSL1, FOXP4, FPR1, FURIN, GADD45B, GDPD1, GPRASP2, GPX3, GREM2, HBA1, HBA2, HBB, HBD, HBEGF, HCAR2,
HCAR3, HIF3A, HSD17B8, ID1, IER2, IFT140, ITPKC, ITPRIP, JPH2, JUN, JUNB, JUND, KCNIP3, KLF15, KLF16, KXD1, LGR6, LHB, LSP1, LZTS2, MAFF, MAN2C1, MAP1LC3A, MAP1S, MAPK8IP1,
MATN4, MEA1, MED15, MGARP, MIER2, MLST8, MLXIPL, MMP17, MOXD1, MRPL23, MT-ATP6, MT-ATP8, MT-CO1, MT-CO2, MT-CO3, MT-CYB, MT-ND1, MT-ND4, MT1X, MT2A, NACAD, NACC1, NAPRT, NDUFA3, NEURL4,
NKAIN4, NOS1, NOVA2, NOXA1, NR4A2, NR4A3, NRARP, NRG2, NTN5, NTNG1, NWD1, OVOL1, PALM, PAMR1, PAQR8, PAX6, PCP4L1, PCSK1N, PCSK2, PERM1, PHLDA2, PHOSPHO1, PHPT1, PKN1, PLAC9,
PLAUR, PLK3, PLTP, PMAIP1, PNPLA2, PNPLA6, PPP1R15A, PPP1R27, PPP5C, PRDX2, PRELP, PRR36, PRSS8, PSAT1, PSD, PSME2, PTMS, PUSL1, RAB3A, RAB6B, RAD9A, RASD1, RASGRP4, RBFOX1, RBFOX2,
REN, RGS16, RNH1, RORC, RPAIN, RPL18A, RPL21, RPL23A, RPL29, RPL3, RPL6, RPL7, RPL7A, RPS15, RPS18, RPS26, RPS26P11, RPS27, RPS28, RPS3A, RPS7, RPS9, RPSA, RPSA2, SACK1E,
SALL4, SCAMP4, SCGB2A1, SCGB2A2, SCN3B, SEPTIN1, SERTAD1, SERTAD3, SH3GLB2, SLC11A1, SLC4A1, SLC6A8, SLITRK2, SMTN, SNCG, SOCS3, SOX10, SURF1, SZRD1, TCIRG1, TFPI2, TLE5, TMEM100, TMEM259, TMEM74B,
TMSB4X, TNFSF15, TNNT3, TREM1, TRIP10, TRPM3, TUBB4B, U2AF1L4, U2AF2, UBAP1, UBQLN4, UBXN11, VARS1, VPS37B, WDR86, WIPF1, WNK2, WNT3A, ZC3H3, ZFP36, ZNF219, ZNF446, ZNF687

Study: PMC7718249
